mmu-miR-7070-3p
Mus musculus, DIANA-TarBase v9

Targets supported by HITS-CLIP (1):
- Clta (clathrin light chain A)
